GO term: choline kinase activity
Species: Aspergillus nidulans FGSC A4
Database: Gene Ontology annotations
Description: Catalysis of the reaction: ATP + choline = ADP + choline phosphate + 2 H+.
Identifier: GO:0004103
Parent terms: is a kinase activity; is a phosphotransferase activity, alcohol group as acceptor
Aspect: molecular function
Evidence codes: IBA biological aspect of ancestor

Genes annotated directly (1):
- ANIA_00929 (putative choline kinase): enables, IBA
